DLX6 (distal-less homeobox 6)
Homo sapiens, ChEA3 tissue library, other lower GI

Content: genes co-expressed with the factor in samples of this tissue

Co-expressed genes (300):
MSX1, DLX5, FOXA2, HEY2, SOX17, NPDC1, WFDC2, SVIP, RIIAD1, SMIM22, HOXB7, HMGB3, CITED4, DMKN, ENTREP1, OFD1, HOXB4, CAPS, TEC, SPA17, PLPP2, SPDEF, PIERCE1, CFAP65, LRRC46,
PLIN5, CIMIP1, CIMAP3, RNF8, CCDC170, CFAP53, TEKT2, CCNO, MUC1, RNASET2, FAM174B, DNAJB13, HOXB6, ARHGAP8, CRIP2, RHPN1, MAGI1, TMEM190, KRTCAP3, KIF27, ANKRD66, SPMIP6, ASRGL1, CETN2, SNTN,
STOML3, SULT2B1, CFAP276, TSTD1, HOATZ, TMSB10, FOXJ1, IFT27, CIMIP2C, CAPSL, SPAG8, DNAJC15, AK7, SERINC2, MT-ND4L, NAPSB, MT-ND3, SOX7, ERLEC1, ATP8B3, HMGN3, CCDC146, ID1, HID1, GMNN,
PORCN, VMAC, CRACR2B, HOXB8, CCDC24, CNOT11, PAX2, SLC26A4, ZMYND10, COA8, CCDC33, EYA2, LPAR3, ELAPOR1, GLTP, AL928654.7, RP3-454G6.2, ODAD4, FHAD1, MFSD2A, SLC25A35, ZNF528, NHERF2, WDR93, CIMAP1B,
KRT8P28, SRRM1, BEX5, NDUFC2, CFAP126, HOXB5, PHYHD1, TPPP3, RNF183, KCNG1, CFAP45, RIBC2, TAF1D, DYDC2, IL20RA, HEY1, LIMS4, RHEX, DNAI2, DYNC2I1, STX19, DNALI1, DNAI1, TEKT1, ZNF321P,
CFAP144, RASSF7, DNAAF8, PRR15, BICDL2, EFCAB12, LARGE2, STX18, SYTL1, SPAG4, CYB561, NEIL1, DNAI7, TPD52L1, SPOUT1, UCP2, LCN12, TEKT4, CFAP57, SH3GLB2, ANKRD37, HOXB3, CFAP95, PRR29, SYNE4,
DNAAF1, CCDC78, ECI1, MANSC1, GSTA3, IFT54, SLC46A2, WDR38, LRRC23, NAV2, SAXO4, CFAP251, DRC1, MORN5, CRIP1, DYNLRB2, BCAP29, COX17, OCIAD2, ORMDL2, ZMYND8, NOXA1, ARMC3, CCDC81, AKAP14,
FAM81B, C18orf32, ACP6, DYNC1I1, ILDR1, PSENEN, OCEL1, TMEM101, TUBB4B, STXBP2, PIR, NEK8, LRTOMT, GPT2, CTB-134H23.3, THEM4, HINT3, MNS1, ZFHX2, DRC7, NEK5, CFAP90, WWC1, RSPH1, ATP6V1C2,
RP11-331G2.6, CFAP107, CPM, RP11-467J12.4, NWD1, EMX2, JHY, MGST2, CYB5A, PCBD1, BASP1P1, ZNF474, EFCAB10, MAGIX, CBX3, METAP1, PCP2, AP1S3, HDHD3, SYBU, PPP1R42, PRAME, RP11-710M11.1, GPAA1P2, ZNF273,
NME7, ICA1, DACT2, TUBA4B, DRC9, CEBPZOS, ALDH6A1, UPF3A, TLR5, KIF9, ZDHHC12, SRARP, SPEF1, SFTA2, OVGP1, H2AC19, MORN2, C21orf58, SORBS2, PRR34, TMEM161B, LRWD1, IFI27, FBXL8, SGO2,
KLK11, MAPK9, HMGN1P38, SERPINA6, ZDHHC8BP, DENND6B, AFMID, CARS2, MOGAT1, PRSS16, LARP1B, CFAP299, SLTM, ERLN, DNAH10, SYCE1L, PPP2R3C, MMACHC, MPHOSPH6, GTF3C6, CFAP100, DGLUCY, SKAP1, LRRIQ1, DRC12,
GMPR, SPATA33, ZRSR2, DCDC2B, CFAP161, PPP1R13L, CRACDL, TMEM192, ENKUR, MTA3, MAPK15, ROPN1L, CCDC191, KCTD1, EME1, TMC4, ISG20, EPS8L1, CLBA1, RAB25, FBXO16, SLC4A1APP1, PIAS3, ARRDC1, NDUFA7
